Organism: Mus musculus (genes given as human orthologs)
Source: Harmonizome dataset MPO Gene-Phenotype Associations
Set type: phenotype
Association: gene-phenotype associations from phenotyping studies of knockout mice
Measurement: association by various assays depending on phenotype

Genes (51):
- DCLRE1A (DNA cross-link repair 1A)
- TYR (tyrosinase)
- KIF22 (kinesin family member 22)
- KAT6A (lysine acetyltransferase 6A)
- CDC20 (cell division cycle 20)
- SIRT1 (sirtuin 1)
- TERF2IP (TERF2 interacting protein)
- TGFBI (transforming growth factor beta induced)
- ATM (ATM serine/threonine kinase)
- SIRT2 (sirtuin 2)
- PIF1 (PIF1 5'-to-3' DNA helicase)
- RAD54L (RAD54 like)
- TP53 (tumor protein p53)
- STAG1 (STAG1 cohesin complex component)
- TINF2 (TERF1 interacting nuclear factor 2)
- CENPA (centromere protein A)
- DNA2 (DNA replication helicase/nuclease 2)
- BRCA2 (BRCA2 DNA repair associated)
- SLX4 (SLX4 structure-specific endonuclease subunit)
- FANCC (FA complementation group C)
- ARHGAP1 (Rho GTPase activating protein 1)
- HELLS (helicase, lymphoid specific)
- CTC1 (CST telomere replication complex component 1)
- RB1 (RB transcriptional corepressor 1)
- RTEL1 (regulator of telomere elongation helicase 1)
- FMR1 (fragile X messenger ribonucleoprotein 1)
- TERF1 (telomeric repeat binding factor 1)
- TERT (telomerase reverse transcriptase)
- DIDO1 (death inducer-obliterator 1)
- TERC (telomerase RNA component)
- ESPL1 (extra spindle pole bodies like 1, separase)
- RECQL (RecQ like helicase)
- KAT8 (lysine acetyltransferase 8)
- SUDS3 (SIN3A corepressor complex component SDS3)
- CDX2 (caudal type homeobox 2)
- HUS1 (HUS1 checkpoint clamp component)
- GADD45A (growth arrest and DNA damage inducible alpha)
- FUS (FUS DNA/RNA binding protein)
- PINX1 (PIN2 (TERF1) interacting telomerase inhibitor 1)
- CENPC (centromere protein C)
- TDP2 (tyrosyl-DNA phosphodiesterase 2)
- RAD21L1 (RAD21 cohesin complex component like 1)
- DKC1 (dyskerin pseudouridine synthase 1)
- MCPH1 (microcephalin 1)
- FANCA (FA complementation group A)
- DOT1L (DOT1 like histone lysine methyltransferase)
- PDS5B (PDS5 cohesin associated factor B)
- POT1 (protection of telomeres 1)
- BUB3 (BUB3 mitotic checkpoint protein)
- H3-3A (H3.3 histone A)
- ACD (ACD shelterin complex subunit and telomerase recruitment factor)

Gene list: abnormal chromosome morphology
any structural anomaly of the compact, intertwined molecules of DNA found in the nucleus which carry genetic information (Mammalian Phenotype Ontology, MP_0003702)
Link: http://www.informatics.jax.org/searches/Phat.cgi?id=MP:0003702
